RXRG (retinoid X receptor gamma)
Homo sapiens, ChEA3 tissue library, osteoblast

Content: genes co-expressed with the factor in samples of this tissue

Co-expressed genes (300):
CCL3 CRYBG2 RBP7 BCL2A1 HMSD DEFT1P MESP1 PI3 TNNI3 DHDH TREM2 BEX2 TMEM52 CCL11 PARD6A KRT222 NUP37 NEURL3 CRLF2 POLR1H CATSPER1 RPS2P46 LCE1C SERPINB4 RP11-452G18.2
CLPSL1 GLS2 RLN2 AQP5 CCL3L1 GNA15 PDYN BATF3 RPA3 GNGT2 AC073135.3 CXCL11 COCH RBMX2 ZNHIT3 RPS2P32 TNFSF10 CKLF KHK RNASEH2C KLRC3 CHAC2 KRT78 ZSCAN16 THYN1
SPA17 RPL14P1 TOMM5 MSMB GPR87 COA3 COPS9 AC245100.1 RP11-244H18.4 AC241585.1 RHEBL1 ADGRE1 TIMM8B ECSCR B9D1 OIP5 TMEM256 WFDC2 CKS2 GKAP1 AC131097.4 IFNB1 RPL39L HDDC3 SPATA24
RHOV TRIM51 CCM2L RP11-158C21.2 LRR1 ENHO ZBBX UXT LSM6 SCGB1D2 ANAPC10 AC090498.1 APOC3 SURF2 NDUFA2 CH17-13I23.3 CSF2 H2BC9 S100A8 ATP5MC1P4 LHX3 TCEAL5 CCL7 SDHAF2 EPCAM
HBQ1 DMAC1 MRPL46 FGB MRPL53 TMSB15A MRPS22 LAGE3 AC138517.5 NPM2 EXOSC4 OR10Y1P S100A2 TMSB15B PPIH TMPRSS7 NUP62CL CNFN GON7 CCL3L3 UQCRFS1 RNF181 LRRC26 ZNHIT2 IFI27L1
TEN1 DPM3 STOML3 NAA38 ZNF593 SNAPIN DDT RP11-613M5.2 MRPL27 PFDN4 MED30 CCDC63 NUP35 ISCA2 RP11-343H5.4 MRPL52 SYCE1L LAMTOR4 RANGRF CWC15 LCE1E NDUFB7 MRPS31 ATP23 LGALS4
SMIM1 RPP21 UQCRQ RPL7AP66 NDUFV2 RP11-108M9.5 OR2W6P PTRH2 KRABD1 EID2B TIGD3 MYT1 EXOSC1 RP11-65N13.6 MAIP1 RP11-10G12.1 DEPDC7 RPP30 HHATL PXMP2 CENPQ RPP25L MRPS23 DEFB4B NDUFA13
CHCHD5 MRPL36 SMDT1 AC007969.5 RP13-726E6.2 GADD45GIP1 ITGA2B BOLA2 KRT18P50 BID PHOX2A MRPL18 DYNLT2B FAM241B CENPN REM2 HIKESHI ETNPPL RPL26L1 UQCR10 CRYBA1 COA1 COA4 HBA1 ZNF101P1
RAMP2 CALHM6 TZMP1 NDUFB11 CENPW SARNP POLE4 H3C8 RPS18 NTHL1 SPCS2P4 RP4-765C7.2 SF3B5 COX6A1 PECAM1 C19orf81 KLRC2 COA6 BOLA2B CTSLP1 MRPL54 RNASE7 RP11-51O6.1 HAUS1 RP5-1055C14.6
FTH1P7 PSMA2 MND1 PSMB1 PET117 RPL41 RUMY2 RPS3AP47 CHCHD1 DHRS7B RBX1 PRTFDC1 MRPL1 NFU1 CTB-25J19.1 HINT2 RP11-345J4.5 TIMM17B RP11-321C24.4 ANKRD39 SMIM26 H4C15 TOMM6 ETV7 MRPL22
MED31 PEX39 FDX2 CMC1 CPA3 PSPHP1 TMEM160 BLOC1S1 FAM229B RP11-476I15.6 COX14 POP4 AP001052.1 RP11-195F19.5 VAMP5 TRIAP1 SNRPG RP11-81M19.3 MRPL34 RPL32 IL23R C6orf52 OLFM3 BOLA1 DCXR
ATP5PD LGALS7 EMG1 NUDT8 POLR2I PNLIPRP2 MRPL55 UQCRH TMEM141 SS18L2 RP11-1016B18.1 POLR2G THAP7 DEFA1 ACYP1 RPS15A MEA1 GCHFR RPS24P8 PRAP1 SIVA1 YBEY UQCC2 MRPL11 RPL7P1
